Organism: Homo sapiens
Source: GenCC gene-disease validity submissions

Genes (1):
- DECR1 (2,4-dienoyl-CoA reductase 1): limited (autosomal recessive, Ambry Genetics)

Disease: liver disorder
Identifier: MONDO:0005154
